IFRD2 (Homo sapiens): relations recorded in MSigDB transcription factor motif sets

IFRD2 has its expression controlled by ARNT; CUX1; GATA1; ITGAL; MAX; MYC; NR1H4; PAX2; RXRA; SP1.